GO term: cell chemotaxis
Species: Macaca mulatta
Database: Gene Ontology annotations
Description: The directed movement of a motile cell guided by a specific chemical concentration gradient. Movement may be towards a higher concentration (positive chemotaxis) or towards a lower concentration (negative chemotaxis).
Identifier: GO:0060326
Parent terms: is a chemotaxis; is a cell migration; part of cellular response to chemical stimulus
Child terms with annotated genes: leukocyte chemotaxis (85); cell chemotaxis to fibroblast growth factor (1); endothelial cell chemotaxis (9); smooth muscle cell chemotaxis (2)
Aspect: biological process
Evidence codes: IBA biological aspect of ancestor; IEA electronic annotation

Genes annotated directly (1):
- CXCR4 (C-X-C motif chemokine receptor 4): involved in, IEA; IBA

Genes annotated directly: involved in, IEA (54):
- AGTR1 (angiotensin II receptor type 1)
- ARHGEF16 (Rho guanine nucleotide exchange factor 16)
- ARRB2 (arrestin beta 2)
- AZU1 (azurocidin 1)
- BCAR1 (BCAR1 scaffold protein, Cas family member)
- BIN2 (bridging integrator 2)
- C3 (complement C3)
- C5 (complement C5)
- CCL1 (C-C motif chemokine ligand 1)
- CCL11 (C-C motif chemokine ligand 11)
- CCL13 (C-C motif chemokine ligand 13)
- CCL17 (C-C motif chemokine ligand 17)
- CCL19 (C-C motif chemokine ligand 19)
- CCL2 (C-C motif chemokine ligand 2)
- CCL20 (C-C motif chemokine ligand 20)
- CCL21 (C-C motif chemokine ligand 21)
- CCL22 (C-C motif chemokine ligand 22)
- CCL24 (C-C motif chemokine ligand 24)
- CCL25 (C-C motif chemokine ligand 25)
- CCL26 (C-C motif chemokine ligand 26)
- CCL27 (C-C motif chemokine ligand 27)
- CCL28 (C-C motif chemokine ligand 28)
- CCL5 (C-C motif chemokine ligand 5)
- CCL8 (C-C motif chemokine ligand 8)
- CCN3 (cellular communication network factor 3)
- CX3CL1 (C-X3-C motif chemokine ligand 1)
- CXCL1 (C-X-C motif chemokine ligand 1)
- CXCL10 (C-X-C motif chemokine ligand 10)
- CXCL11 (C-X-C motif chemokine ligand 11)
- CXCL13 (C-X-C motif chemokine ligand 13)
- CXCL14 (C-X-C motif chemokine ligand 14)
- CXCL3 (chemokine (C-X-C motif) ligand 3)
- CXCL9 (C-X-C motif chemokine ligand 9)
- EPHA2 (EPH receptor A2)
- EPHB1 (EPH receptor B1)
- GNA14 (G protein subunit alpha 14)
- GPR183 (G protein-coupled receptor 183)
- HBEGF (heparin binding EGF like growth factor)
- HGF (hepatocyte growth factor)
- HMGB2 (high mobility group box 2)
- HOXB9 (homeobox B9)
- KIT (KIT proto-oncogene, receptor tyrosine kinase)
- LEF1 (lymphoid enhancer binding factor 1)
- LOC100424064 (growth-regulated alpha protein-like)
- LOC703390 (uncharacterized LOC703390)
- LOC714514 (complement C3)
- LOC721200 (complement C4-A)
- LOC723314
- PDGFB (platelet derived growth factor subunit B)
- PDGFRA (platelet derived growth factor receptor alpha)
- PIP5K1A (phosphatidylinositol-4-phosphate 5-kinase type 1 alpha)
- PLCB2 (phospholipase C beta 2)
- PRKCD (protein kinase C delta)
- PRKCQ (protein kinase C theta)

Genes annotated directly: involved in, IBA; IEA (9):
CCL23, CCR3, CCR6, CXCL12, DOCK4, ELMO2, PDGFRB, RHOG, XCL1

Genes annotated directly: involved in, IBA (39):
- A0A5F8A3D7
- ACKR2 (atypical chemokine receptor 2)
- ACKR3 (atypical chemokine receptor 3)
- ACKR4 (atypical chemokine receptor 4)
- CCL14 (C-C motif chemokine ligand 14)
- CCL15 (C-C motif chemokine ligand 15)
- CCL18 (C-C motif chemokine ligand 18)
- CCL3 (chemokine (C-C motif) ligand 3)
- CCR1 (C-C motif chemokine receptor 1)
- CCR10 (C-C motif chemokine receptor 10)
- CCR2 (C-C motif chemokine receptor 2)
- CCR4 (C-C motif chemokine receptor 4)
- CCR5 (C-C motif chemokine receptor 5)
- CCR7 (C-C motif chemokine receptor 7)
- CCR8 (C-C motif chemokine receptor 8)
- CCR9 (C-C motif chemokine receptor 9)
- CCRL2 (C-C motif chemokine receptor like 2)
- CX3CR1 (C-X3-C motif chemokine receptor 1)
- CXCR3 (C-X-C motif chemokine receptor 3)
- CXCR5 (C-X-C motif chemokine receptor 5)
- CXCR6 (C-X-C motif chemokine receptor 6)
- DEFB114 (defensin beta 114)
- DEFB130B (defensin beta 130B)
- DEFB4 (b-defensin2-like)
- ELMO1 (engulfment and cell motility 1)
- ELMO3 (engulfment and cell motility 3)
- LOC100423131 (lymphotactin)
- LOC100423954 (C-C motif chemokine 3-like 1)
- LOC100426537 (C-C motif chemokine 3-like)
- LOC114673087 (C-C motif chemokine 3-like 1)
- LOC114675435
- LOC114676064 (defensin beta 4A)
- LOC114680396
- LOC693962 (beta-defensin 104A)
- LOC694235 (beta-defensin 103A)
- LOC707363 (beta-defensin 110)
- RAC1 (Rac family small GTPase 1)
- RAC3 (Rac family small GTPase 3)
- XCR1 (X-C motif chemokine receptor 1)

Further genes annotated to more specific terms (67):
CXCL8, NRP1, LOC701946, CXCL6, S100A9, CALCA, PF4V1, CXCL16, TNFSF11, HSD3B7, GBF1, DPEP1, EDN2, PARVA, TRPM4, SBDS, PPBP, PPIA, MDK, CH25H, ADGRE2, PTPRO, GAB1, CCL7, CD300H,
RAB13, PIK3CA, EDN3, VEGFA, FFAR2, TREM1, PF4, CORO1C, CTSG, SLC12A2, EGR3, PTN, SCG2, JAML, PIKFYVE, PPIB, LGALS3, CXCR1, GPR35, CXCL17, PLEC, NINJ1, CCL16, ITGB2, TAFA4,
SYK, GPR25, LOC100430627, EDNRB, NR4A1, ALOX5, MSMP, ANXA1, IL17RC, GAS6, CXCR2, S100A8, CORO1B, CYP7B1, CCL4L1, FLT1, CXADR
